GO term: pyroglutamyl-peptidase activity
Species: Rattus norvegicus
Database: Gene Ontology annotations
Description: Catalysis of the release of the N-terminal pyroglutamyl group from a peptide or protein.
Identifier: GO:0016920
Parent terms: is a cysteine-type peptidase activity; is a omega peptidase activity
Aspect: molecular function
Evidence codes: IEA electronic annotation

Genes annotated directly (3):
- Pgpep1 (pyroglutamyl-peptidase I): enables, IEA
- Pgpep1l (pyroglutamyl-peptidase I-like): enables, IEA
- Trhde (thyrotropin-releasing hormone degrading enzyme): enables, IEA
